microRNA set: Laryngeal squamous cell carcinoma
Species: Homo sapiens
Database: miEAA, MNDR precursor

microRNAs (25):
- hsa-let-7c
- hsa-mir-101-1
- hsa-mir-125a
- hsa-mir-144
- hsa-mir-145
- hsa-mir-148a
- hsa-mir-155
- hsa-mir-194-1
- hsa-mir-195
- hsa-mir-19a
- hsa-mir-203a
- hsa-mir-205
- hsa-mir-206
- hsa-mir-21
- hsa-mir-221
- hsa-mir-26a-1
- hsa-mir-300
- hsa-mir-31
- hsa-mir-370
- hsa-mir-375
- hsa-mir-4497
- hsa-mir-613
- hsa-mir-7-1
- hsa-mir-9-1
- hsa-mir-93
